negative regulation of T cell activation
Homo sapiens, Gene Ontology annotations

Any process that stops, prevents, or reduces the frequency, rate or extent of T cell activation.

Identifier: GO:0050868
Synonyms: down regulation of T cell activation; down-regulation of T cell activation; downregulation of T cell activation; negative regulation of T lymphocyte activation; negative regulation of T-cell activation; negative regulation of T-lymphocyte activation
Parent terms: is a regulation of T cell activation; is a negative regulation of lymphocyte activation; is a negative regulation of leukocyte cell-cell adhesion
Regulates: negatively regulates T cell activation
Child terms with annotated genes: negative regulation of T cell proliferation (56); negative regulation of T cell differentiation (57); negative regulation of alpha-beta T cell activation (41); negative regulation of establishment of T cell polarity (1); negative regulation of T cell activation via T cell receptor contact with antigen bound to MHC molecule on antigen presenting cell (3)
Aspect: biological process
Evidence codes: IBA biological aspect of ancestor; IDA direct assay; IEA electronic annotation; IMP mutant phenotype; ISS sequence or structural similarity; NAS non-traceable author statement

Genes annotated directly (29):
- BTLA (B and T lymphocyte associated): involved in, NAS PMID:30984188
- CBL (Cbl proto-oncogene): involved in, IDA PMID:40101708; IEA
- CBLB (Cbl proto-oncogene B): involved in, IDA PMID:40101708; IEA
- CD274 (CD274 molecule): involved in, IDA PMID:26602187
- CSK (C-terminal Src kinase): involved in, IEA
- CTLA4 (cytotoxic T-lymphocyte associated protein 4): involved in, IDA PMID:11279501; IDA PMID:11279502; IDA PMID:17875758
- CTSG (cathepsin G): involved in, IDA PMID:15100291
- DUSP3 (dual specificity phosphatase 3): involved in, IDA PMID:12447358; IBA
- FGL1 (fibrinogen like 1): involved in, IDA PMID:35761082; IDA PMID:40101708; ISS; IBA
- FYN (FYN proto-oncogene, Src family tyrosine kinase): involved in, IDA PMID:32184441
- GPNMB (glycoprotein nmb): involved in, IMP PMID:19350579
- IL4I1 (interleukin 4 induced 1): involved in, IDA PMID:28891065
- ILDR2 (immunoglobulin like domain containing receptor 2): involved in, IDA PMID:29431694; IEA
- JAK3 (Janus kinase 3): involved in, ISS
- LAG3 (lymphocyte activating 3): involved in, IDA PMID:35761082; IDA PMID:37788323; IDA PMID:40101708; IDA PMID:40592325; 1 more
- LAPTM5 (lysosomal protein transmembrane 5): involved in, IEA; ISS (part of helper T cell; part of spleen) PMID:8661146
- LAX1 (lymphocyte transmembrane adaptor 1): involved in, IDA PMID:12359715; IBA
- MIR181C (microRNA 181c): acts upstream of, IDA PMID:21112091
- MIR27A (microRNA 27a): involved in, IDA PMID:24725595
- PAG1 (phosphoprotein membrane anchor with glycosphingolipid microdomains 1): involved in, IEA; IBA
- PDCD1 (programmed cell death 1): involved in, IDA (part of negative regulation of T cell activation) PMID:21276005; IDA PMID:26602187; IDA PMID:31754127; IDA PMID:32184441; 1 more
- PDCD1LG2 (programmed cell death 1 ligand 2): involved in, IDA PMID:11224527
- PTPN11 (protein tyrosine phosphatase non-receptor type 11): involved in, IDA PMID:32184441
- PTPN22 (protein tyrosine phosphatase non-receptor type 22): involved in, IMP PMID:18299186; IBA
- TIGIT (T cell immunoreceptor with Ig and ITIM domains): acts upstream of or within, IDA PMID:19011627 | involved in, IMP PMID:19011627; IEA; IBA
- TIPE2 (TNF alpha induced protein 8 like 2): involved in, IBA
- TNFRSF14 (TNF receptor superfamily member 14): involved in, NAS PMID:30984188
- UFL1 (UFM1 specific ligase 1): involved in, IDA PMID:38377992; IEA
- VTCN1 (V-set domain containing T cell activation inhibitor 1): involved in, IMP PMID:16606666; IEA

Complexes and other annotated entities (1):
- B-T lymphocyte attenuator, BTLA-TNFRSF14 complex: involved in, NAS PMID:30984188

Further genes annotated to more specific terms (93):
ANXA1, ARG1, ARG2, ASCL2, BMP4, BTN2A2, CBFB, CD300A, CD69, CDKN2A, CEBPB, CR1, CRTAM, DAPL1, DLG5, FOXJ1, FOXP3, GLI3, GLMN, GNRH1, HAVCR2, HFE, HLA-DRB1, HLA-E, HLA-G,
HMGB1, IFNA2, IFNB1, IFNL1, IHH, IL10, IL2, IRF1, LGALS1, LGALS3, LGALS9, LGALS9B, LGALS9C, LILRB1, LILRB2, LILRB4, LOXL3, MDK, MIR21, MIR30B, PLA2G2A, PLA2G2D, PLA2G2F, PLA2G5, PRKAR1A,
PRNP, PSMA1, PSMA2, PSMA3, PSMA4, PSMA5, PSMA6, PSMA7, PSMB1, PSMB10, PSMB2, PSMB3, PSMB4, PSMB8, PSMB9, PTPN2, RAG2, RC3H1, RC3H2, RIPOR2, RUNX1, RUNX3, SCRIB, SDC4, SLC4A2,
SMAD7, SOCS1, SOCS5, SPN, STAT5A, TARM1, TBX21, TMEM131L, TNFRSF21, TNFSF18, TNFSF4, TWSG1, VSIG4, VSIR, XCL1, ZBTB7B, ZC3H12A, ZC3H8
